Organism: Homo sapiens
Source: ChEA3 tissue library, ovary
Content: genes co-expressed with the factor in samples of this tissue

Co-expressed genes (300):
LVRN, ZNF679, ZNF734P, SMR3B, ZNF733P, ZNF479, BPIFC, ZNF728, BMS1P3, TRIM77BP, OR2M4, RP11-56P9.11, DEFB107B, TCP11X3P, OR10J3, OR1L1, ZNF705CP, UGT2B25P, RP11-1396O13.14, OR10H4, LRRC72, DEFB104B, DEFB108B, AC125634.1, TRIM51G,
OR4B1, SPANXN4, SMR3A, ENTHD1, DDX4, GOLGA8DP, CXorf51B, OR4H12P, INTS4P2, TCP11X1, OR2L2, AC006548.19, OR52B1P, PTPN20CP, TRIM53CP, DEFB119, DGAT2L6, PRAMEF25, GABRR3, AC079395.1, OR2M2, POTEB, OR6K2, UGT2B28, OR2M3,
SLC26A5, TARDBPP2, TPTE2P3, SLC22A24, UBTFL5, OR10Z1, TSBP1, UGT2B24P, CTD-2132H18.5, KIR3DL1, OR1L4, NF1P2, DEFB104A, CHIA, TCP11X2, TMPRSS11F, OR6C75, OR51G1, C2orf78, OR2T1, CR1L, KIR3DL2, KIR3DP1, RFX6, RP11-163O19.10,
SPDYE7P, CFAP141, CTD-3187F8.12, TRIM51CP, OR2T4, ZNF72BP, OR2T2, OR52A5, MYO1H, CH17-262O2.2, ADAD1, OR4K8P, TRIM64C, RHAG, CABS1, KRTAP21-1, HNRNPCL3, OR2M1P, RP11-216M21.8, SLC25A31, RP11-368J21.3, DNASE2B, BMS1P15, IFNA4, WDR64,
OR4K11P, OR4C5, GPR139, RP11-119D9.4, AC104389.32, SEMG2, GUCY2F, OR4C7P, PRAMEF33, OR2AK2, ERVV-1, CH17-13I23.1, DEFB109A, OR2L13, SLC6A5, CASP1P2, OR10J1, OR4Q3, MTCO3P23, CPO, OR4N3P, ZNF840P, OR51F2, CTBP2P1, OR8B12,
SPATA31A1, GPRC6A, OR2T27, DEFB109B, OR6N2, OR52D1, CIMIP6, PPP1R3A, OR10J4, SPATA31A3, OR1N2, TPTE2, SPMIP7, CYLC1, OR10K2, ANKRD30BP1, OR10A5, OR12D1, OR51M1, ZNF705EP, DEFB106B, RP11-626K17.5, ADAM7, OR4F21, FRMD7,
SLC9B1P3, ZP2, ADH5P4, OR56B1, DEFB128, IGKV2D-26, DEFB116, CSN2, SLC9B1P4, CCDC63, PRAMEF6, RP11-754I20.3, TRIM49C, IL36B, PRAMEF15, OR5B2, SLC9B1P2, FAM106C, BTG4, IL9, SEMG1, PPIAL4E, ZNF847P, KRABD5P1, UOX,
OR2T7, IFNA10, RP11-294C11.1, IL22, MUSK, ELAVL4, LALBA, SLCO6A1, RP11-72M10.2, BMS1P13, NF1P10, OR10A4, MORC1, ACCSL, OR6C3, UBTFL2, RP13-157F18.2, RP11-294C11.11, DEFB108A, HNRNPCL2, RIT2, OR52B4, OR10K1, ANKFN1, OR4D10,
OR56A5, OR8K1, CTD-2299I21.1, SDR16C6P, ZNF705B, RSPO2, RP11-527L4.9, PDE6C, OR4K1, OR6C4, OR4K15, SLFN14, DEFB105B, SSU72L3, OR52E2, CCDC175, POTEB2, FSHB, AMYP1, RP11-163O19.16, PRAMEF27, IZUMO3, CCNYL3, OR4F4, ZNF962P,
OR6K3, RP11-294C11.8, ZC2HC1B, OR52J3, FRMPD2B, NHLH2, OR52N1, OR2W1, OR52I2, OR14I1, SAXO1, CH17-264B6.4, TRIM64DP, PPIAL4F, OR4P4, OR2T6, SULT1C3, PRAMEF31P, AMBN, NPIPB9, TRIM51EP, CDH12P2, OR2L5, RPL31P57, OR56B2,
OR6K4P, SPAG11A, UBTFL1, SMG1P2, OR4N2, GPX5, OR2H1, PRAMEF22, NF1P1, ZNF658B, TRIM75, OR4C13, CCDC196, FBXO47, RP11-597K23.1, TOX4P1, ST13P12, RP11-96F8.1, OR51A7, OR4C3, ASIC5, RP11-114H24.2, PLET1, ANKRD31, SPATA31A6,
OR4K5, TRIM43B, RP11-481N16.1, TRIM64B, FABP9, PSG11, MROH9, TRIM51, RP3-401D24.1, KRTAP20-3, ANKRD20A4P, OR4A47, UGT2B11, PRAMEF11, GOLGA6D, RP11-213G2.3, HNRNPA3P4, SLC15A5, RP11-632K20.2, SPINT4, PRAMEF10, BMS1P10, TAS2R16, FRG2EP, AC004980.8

Transcription factor: ZNF735 (zinc finger protein 735)
